# negative regulation of synaptic transmission

Organism: Homo sapiens
Source: Harmonizome dataset GO Biological Process Annotations 2015
Set type: biological process

Any process that stops, prevents, or reduces the frequency, rate or extent of synaptic transmission, the process of communication from a neuron to a target (neuron, muscle, or secretory cell) across a synapse. (Gene Ontology, GO_0050805)

Genes (46):
ABHD6, ACHE, ADIPOQ, ADORA1, ARF1, ATAD1, BCHE, BDNF, BRAF, CD38, CNR2, DRD1, DRD2, DRD5, GNAI2, GPM6B, GRIA1, GRID2IP, GRIK1, GRIK2, GRIK3, HTR1B, HTR2A, HTR6, MGLL,
NF1, NOS1, NPY2R, NPY5R, PICK1, PLA2G6, PLK2, PTEN, PTGS2, RAP1A, RAP1B, SHANK2, SLC24A2, SLC30A1, SLC6A1, SLC6A4, SNCA, SRF, STXBP1, SYT11, TNR

Link: http://amigo.geneontology.org/amigo/term/GO:0050805
